positive regulation of P-type sodium:potassium-exchanging transporter activity
Bos taurus, Gene Ontology annotations

Any process that activates or increases the frequency, rate or extent of sodium:potassium-exchanging ATPase activity.

Identifier: GO:1903408
Synonyms: positive regulation of (Na+ + K+)-activated ATPase activity; positive regulation of (Na+ + K+)-ATPase activity; positive regulation of ATP phosphohydrolase (Na+/K+-exchanging); positive regulation of Na(+)/K(+)-ATPase activity; positive regulation of Na(+)/K(+)-exchanging ATPase activity; positive regulation of Na+,K+-ATPase activity
Parent terms: is a positive regulation of ATP-dependent activity; is a regulation of P-type sodium:potassium-exchanging transporter activity; is a positive regulation of sodium ion transmembrane transporter activity
Aspect: biological process
Evidence codes: IMP mutant phenotype

Genes annotated directly (1):
- IGF1 (insulin like growth factor 1): involved in, IMP PMID:8713639
